Set: Gracile nucleus
Species: Mus musculus
Database: Enrichr library Allen Brain Atlas
Set type: genes expressed above or below the brain average in a brain structure
Resource: http://www.brain-map.org/

Up-regulated or higher (301):
A2m A4galt Abca9 Abcc8 Abcc9 Abhd15 Adam12 Adam32 Adam7 Adora3 Adra2b ADSS Aff1 Agr2 Ahctf1 Aif1 Als2 Angptl6 Ankrd17 Ankrd60 Ankrd61 Dao Apoa5 Apol6 Arhgap5
Art5 Asb15 Asb2 Atp1b4 Atp2c2 Atp7a Bcan Bcar1 Bcas1 Bhmt2 Bivm Bmp2 Bpifa3 C11ORF53 C12ORF29 C16ORF58 C16ORF62 C1galt1c1 C1ORF146 C1ORF52 C1ORF86 Caprin2 Catsper1 Ccdc154 Ccdc82
Ccl11 Ccl17 Cd3e Cd80 Cdc42ep4 Cdh15 Celsr1 Cenpp Cep170 Cep68 Chat Chchd1 Chchd4 Chm Chrnb1 Clec1a Cngb3 Colec12 Commd8 Cst5 Cst7 Ctdp1 Cth Cwc25 CXORF21
CYP4A22 Dbh Dcdc5 Dll4 Dnajc9 Dsc2 Dytn Eif3f Elf4 Etv3 F11 F11r Fads1 Fam107b Fam170a Fam174a Fastkd2 Fgfr4 Fn1 Fuz Fyttd1 Fzd6 G6pc3 G6pdx Gal
Gdf10 Gdpd3 Gemin5 Ghr Ghrh Gjb3 Glt1d1 Gpr153 Gpr22 Gpr75 Gprc5c Gprin2 Gpx5 Grem2 Haus1 Hectd3 Helt Hif1a Hk2 Hmx3 Hoxa2 Hoxa4 Hoxb5 Hoxc6 Hoxc9
Htr5a Hyls1 Dap Ift54 Ift74 Igfbp3 Igsf5 Ikzf2 Il12rb1 Il15ra Il21 Ildr1 Ints11 Intu Itga11 Izumo1r Kat5 Kcna5 Kcp Kirrel2 Klf1 Klhl25 Klkb1 Krt35 Leprot
Lgals4 Lhfpl3 Lhx1 Lmx1a LOC100507656 Loxl2 Lrrc10 Lrrc15 Lrrc19 Lrrc34 Lrrc8e Lrriq4 Lss Lypd4 Mad1l1 Mad2l1 Mafk Magee2 Man1b1 Mavs Mb Mecp2 Mfsd2b Mier3 Mospd3
Mov10l1 Mvd Mybpc3 Myf5 Mylk Myot Ndrg2 Nek11 Nfatc2ip Nipal4 Nmral1 Nmu Npff Nsdhl Ntn3 Nudt18 Nup98 Nus1 Nynrin Olig3 Or10c1 Or4k1 OR7C1 P2rx2 P2ry14
Pabpc4l Parn Pask Pate2 Patl2 Pax4 Pcsk4 Pdcd1lg2 Pde3b Pex11b Pgpep1l Phf6 Phgdh Pir Pkd1l1 Pkd1l2 Plac8 Plekhg2 Plin2 Poglut1 Pou5f1 Prex2 Prpf3 Prss21 Prss42
Prss57 Ptch1 Rab34 Rasgrp3 Rbl1 Rem1 Rgn Rgs5 Rhbdf1 Rhcg Rpusd4 Ryr3 S1pr3 Samhd1 Sanbr Saxo1 Scgn Sema5a Sfxn5 Sigirr Slc12a7 Slc13a2 Slc23a3 Slc24a4 Slc27a2
Sat2 Slc39a11 Slc6a13 Slc6a16 Slc7a11 Slc7a1 Sncaip St8sia4 Stk17b Stk36 Strn3 Stx2 Sumo3 Taar9 Tbc1d4 Tbx21 Tbx6 Tcfl5 Tie1 Tk2 Tmem192 Tmem225 Tmem43 Tnc Tnfrsf14
Trpv1 Tshb Ttc34 Txn1 Tyw3 Ubxn7 Uck1 Vrtn Vsig10l Vsx2 Wfikkn1 Wif1 Wnt16 Wt1 Xpnpep2 Xpo5 Xrn1 Zbtb7c Zfhx4 Zfp750 Zfp846 Zfx Zic3 ZNF251 ZNF773
Znrf4

Down-regulated or lower (300):
Aamp, Abhd16a, Abraxas1, Acoxl, Acp2, Acss1, Actg1, Agpat1, Agxt, Ahsa1, Airim, Akap10, Akap14, Alg3, Ambn, Ano7, Anxa13, Appbp2, Armcx2, Arsk, Aspdh, Atad1, Atcay, Atg10, Atpaf1,
Avpi1, B3galnt1, Bbs4, Bcl2l10, Bcl2l2, Bhlha15, Blk, Bnip2, Brox, Bspry, C10ORF32, C12ORF10, C14ORF105, C15ORF43, C16ORF70, C17ORF58, C17ORF85, C19ORF70, C1ORF177, Carm1, Cbx2, Ccdc7a, Ccnb1, Ccnl2, Cd86,
Cdc42ep2, Cdca7, Cenpm, Chchd5, Cilk1, Cmklr2, Cnot10, Cog2, Cog8, Commd3, Comt, Copb1, Coq10b, Coq8b, Cort, Cox7a2, CST9L, Cwf19l1, Cxcl17, Dctn5, Dctpp1, Deaf1, Dennd1c, Dhrs11, Dhx30,
Dmrta1, Dnajb11, Dpagt1, Dtx2, Dync1li1, Ebp, Edf1, Edn2, Eif3b, Epha5, Epm2aip1, Eps8l2, Epx, Exosc7, Fabp3, FAHD2B, Fam110a, Fam167b, Fam178b, Fam20b, Fanci, Fblim1, Fbxo30, Fbxo32, Fbxo45,
Fermt1, Fermt2, Fkbp1a, Flcn, Fmo1, Gal3st1, Gamt, Gast, Galt, Gin1, Gle1, Gnl3, Gnpat, Gpr34, Gps1, Gramd1a, Grhl1, Gtf2f2, Gtf3a, Hacl2, Heatr1, Hemgn, Hgfac, Hook2, Hsd17b4,
Hsd3b2, Hyal1, Ifit1bl2, Ift70b, Igf2bp1, Il17f, Il36b, Il4, Ipo11, Isca1, Isl2, Itgae, Kansl1, Kbtbd4, KIAA0020, Kras, Ldhc, Lmbr1, Lmbrd1, Lsm14a, Ltb4r1, Ltv1, Lzic, Mageb16, Map3k15,
Mau2, Mcph1, Mcrip1, Mdfi, Med27, Med6, Meltf, Mettl8, Mical2, Miox, Mlycd, Mmadhc, Mmp12, Mpg, Mprip, Mrpl12, Mrpl33, Mrpl36, Mrps16, Mtif2, Mtmr10, Mtx1, Mypn, N4bp2l2, Nans,
Nck2, Necap2, Neil2, Nle1, Nop16, Npepps, Nsun4, Nudc, Nup88, Nxt1, Ocm, Orc5, Ovch2, Pafah1b2, Pank1, Pank3, Pbld1, Pdc, Pdzd4, Pecr, Pex3, Pla2g1b, Plcl2, Plpp5, Plscr1,
Plscr3, Poglut2, Pou1f1, Prkrip1, Prokr1, Prpf19, Prr12, Pten, Pum1, Rab17, Rab24, Rab27a, Rbm8a, Reep3, Rexo2, Rfesd, Rfwd3, Rgmb, Rilpl2, Riok2, Rnase12, Rnase13, Rnasek, Rnf141, Rnf180,
Rpap2, Rps15, Rps21, Rps6ka6, Rrp7a, Rtp4, Sav1, Scly, Scyl3, Sdhaf4, Sdhc, Senp6, SERPINA1, SERPINB4, Sgce, Sh3rf2, Shmt1, Sirt3, Slc37a3, Snrnp25, Snrnp70, Spats2, Spp2, Spred1, Srpk3,
Srrt, Ssx2ip, St6gal2, Stag2, Stambp, Stim1, Stk16, Taf6l, Tars1, Tbc1d10b, Tbc1d13, Tcea1, Tdrd3, Tent5d, Tex13a, Tgm4, Tlcd4, Tm9sf1, Tmbim6, Trafd1, Trappc9, Tspan10, Tspyl1, Tubg2, Txndc5,
Ucp2, Ugt2a2, Upb1, Upp2, Uqcrc2, Vps37c, Vti1b, Wdr5, Wee2, Xrcc2, Yipf4, Yipf5, Zbtb33, Zcchc9, Zdhhc12, Zfand6, Zfp287, Zfp42, Zfp473, Zfyve28, Zmynd11, ZNF169, ZNF644, Zscan20, Zswim1
